# HAUS1

Organism: Homo sapiens
Source: Enrichr library BioPlex 2017
Set type: proteins that physically interact with the named protein or belong to its complex
Resource: http://bioplex.hms.harvard.edu/

Genes (21):
ASB7, BET1, BMAL2, BNIP1, BSPRY, CCDC59, COG6, DMD, EFHC1, FAM167A, HAUS7, PIK3R2, PXDN, SKA2, STIM1, STX5, STX6, TADA3, TPTE2, VTI1A, VTI1B
